Organism: Rattus norvegicus
Source: Gene Ontology annotations
Aspect: biological process
Evidence codes: ISO sequence orthology; ISS sequence or structural similarity

Genes annotated directly (1):
- Plpp6 (phospholipid phosphatase 6): involved in, ISS; ISO

Further genes annotated to more specific terms (2):
Fdps, Ggps1

GO term: geranyl diphosphate metabolic process
The chemical reactions and pathways involving geranyl diphosphate, the universal precursor of the monoterpenes.
Identifier: GO:0033383
Synonyms: geranyl diphosphate metabolism; geranyldiphosphate metabolic process
Parent terms: is a phospholipid metabolic process; is a terpenoid metabolic process
Child terms with annotated genes: geranyl diphosphate biosynthetic process (2)
